microRNA set: Suco
Species: Mus musculus
Database: miEAA, miRTarBase mature

microRNAs (4):
mmu-miR-297a-5p, mmu-miR-425-5p, mmu-miR-7b-5p, mmu-miR-362-5p
